# Interleukin-12 family signaling

Organism: Rattus norvegicus
Source: Reactome, Enrichment Map gene sets
Note: members projected from human orthologs

Genes (18):
- Il12rb1 (interleukin 12 receptor subunit beta 1)
- Vamp7 (vesicle-associated membrane protein 7)
- Stat1 (signal transducer and activator of transcription 1)
- Il23a (interleukin 23 subunit alpha)
- Crlf1 (cytokine receptor-like factor 1)
- Stat3 (signal transducer and activator of transcription 3)
- Il6st (interleukin 6 cytokine family signal transducer)
- Ebi3 (Epstein-Barr virus induced 3)
- Jak1 (Janus kinase 1)
- Canx (calnexin)
- Il12a (interleukin 12A)
- Il23r (interleukin 23 receptor)
- P4hb (prolyl 4-hydroxylase subunit beta)
- Il27 (interleukin 27)
- Tyk2 (tyrosine kinase 2)
- Il12rb2 (interleukin 12 receptor subunit beta 2)
- Jak2 (Janus kinase 2)
- Il12b (interleukin 12B)

Identifier: 10185627
